# gga-miR-216c

Organism: Gallus gallus
Source: miRDB v6.0
Method: targets predicted by MirTarget, scored from 50 to 100; a score above 80 is most likely real

Predicted targets, score 80 to 90 (45):
NUDCD1, TLL1, GPR174, MYH1D, SNX29, CPPED1, DSTN, CREG1, KCNH5, RC3H2, C1orf198, SCG3, PDC, ERI2, COL9A1, ATXN7L1, STAG2, CGRRF1, MAOA, B3GNT9, PRICKLE2, AMMECR1L, NINJ2, CELF1, MTA3,
UROS, IL7, DSE, FAM76B, FBXO8, LNPK, SPG20, CACNA1B, RNF6, GUCY1A2, CACNB2, RNPC3, XKR6, CHD1, HP1BP3, IBTK, RERE, UPF3A, MTMR12, LOC428525

Predicted targets, score 90 to 100 (18):
- ANKLE2 (ankyrin repeat and LEM domain containing 2)
- ASH1L (ASH1 like histone lysine methyltransferase)
- ATP6V1B2 (ATPase H+ transporting V1 subunit B2)
- CDC16 (cell division cycle 16)
- CDCA7L (cell division cycle associated 7 like)
- DAB1 (DAB1, reelin adaptor protein)
- GABRB3 (gamma-aminobutyric acid type A receptor beta3 subunit)
- GRM5 (glutamate receptor, metabotropic 5)
- GTPBP10 (GTP binding protein 10)
- JADE2 (jade family PHD finger 2)
- MATCAP2 (microtubule associated tyrosine carboxypeptidase 2)
- MYT1 (myelin transcription factor 1)
- PTBP2 (polypyrimidine tract binding protein 2)
- PTPN14 (protein tyrosine phosphatase non-receptor type 14)
- SLTM (SAFB like transcription modulator)
- TARP (TCR gamma alternate reading frame protein)
- TMPO (thymopoietin)
- WDR37 (WD repeat domain 37)

Transcript models since retired from RefSeq, score 80 or more (51):
XM_004945071, XM_419777, XM_015279794, XM_015279796, XM_015278178, XM_015294302, XM_015300467, XM_015297434, XM_015289957, XM_015275780, XM_015290738, XM_004937731, XM_015288805, XM_015277346, XM_015278910, XM_015278179, XM_004937725, XM_015297142, XM_015286434, XM_004945308, XM_015290935, XM_015288813, XM_015278903, XM_004938750, XM_015288794,
XM_015290919, XM_004937723, XM_015290933, XM_015287902, XM_015290737, XM_015278174, XM_015293738, XM_015290922, XM_015276399, XM_015279789, XM_015290932, XM_015297435, XM_015290934, XM_015278177, XM_015288799, XM_015293739, XM_015290931, XM_015278175, XM_015278176, XM_004937722, XM_015277475, XM_015290924, XM_015279041, XM_004938751, XM_015278173,
XM_015290936
